GO term: nucleotide salvage
Species: Mus musculus
Database: Gene Ontology annotations
Description: Any process which produces a nucleotide, a compound consisting of a nucleoside that is esterified with (ortho)phosphate or an oligophosphate at any hydroxyl group on the glycose moiety, from derivatives of it without de novo synthesis.
Identifier: GO:0043173
Parent terms: is a nucleotide biosynthetic process; is a metabolic compound salvage
Child terms with annotated genes: pyridine nucleotide salvage (10); purine nucleotide salvage (27); pyrimidine nucleotide salvage (8)
Aspect: biological process
Evidence codes: TAS traceable author statement

Genes annotated directly (2):
- Dck (deoxycytidine kinase): involved in, TAS PMID:12363036
- Dguok (deoxyguanosine kinase): involved in, TAS PMID:10455141

Further genes annotated to more specific terms (33):
- Nmrk2 (nicotinamide riboside kinase 2)
- Ada (adenosine deaminase)
- Cda (cytidine deaminase)
- Tk1 (thymidine kinase 1)
- Nampt (nicotinamide phosphoribosyltransferase)
- Gmps (guanine monophosphate synthetase)
- Impdh1 (inosine monophosphate dehydrogenase 1)
- Nmnat3 (nicotinamide nucleotide adenylyltransferase 3)
- Ampd2 (adenosine monophosphate deaminase 2)
- Aprt (adenine phosphoribosyl transferase)
- Hprt1 (hypoxanthine phosphoribosyltransferase 1)
- Gmpr2 (guanosine monophosphate reductase 2)
- Nmnat2 (nicotinamide nucleotide adenylyltransferase 2)
- Uck2 (uridine-cytidine kinase 2)
- Uck1 (uridine-cytidine kinase 1)
- Impdh2 (inosine monophosphate dehydrogenase 2)
- Adss2 (adenylosuccinate synthase 2)
- Nme6 (NME/NM23 nucleoside diphosphate kinase 6)
- Naprt (nicotinate phosphoribosyltransferase)
- Adss1 (adenylosuccinate synthase 1)
- Ampd3 (adenosine monophosphate deaminase 3)
- Pnp (purine-nucleoside phosphorylase)
- Upp2 (uridine phosphorylase 2)
- Adsl (adenylosuccinate lyase)
- Uckl1 (uridine-cytidine kinase 1-like 1)
- Slc25a51 (solute carrier family 25, member 51)
- Nmrk1 (nicotinamide riboside kinase 1)
- Nmnat1 (nicotinamide nucleotide adenylyltransferase 1)
- Ampd1 (adenosine monophosphate deaminase 1)
- Gmpr (guanosine monophosphate reductase)
- Nadsyn1 (NAD synthetase 1)
- Upp1 (uridine phosphorylase 1)
- Adk (adenosine kinase)
